GO term: S-shaped body morphogenesis
Species: Danio rerio
Database: Gene Ontology annotations
Description: The process in which the S-shaped body is generated and organized. The S-shaped body is the successor of the comma-shaped body that contributes to the morphogenesis of the nephron.
Identifier: GO:0072050
Parent terms: is a anatomical structure morphogenesis; part of nephron morphogenesis
Aspect: biological process
Evidence codes: ISS sequence or structural similarity

Genes annotated directly (1):
- lhx1a (LIM homeobox 1a): involved in, ISS
